cell projection morphogenesis (GO:0048858)
Mus musculus, miEAA, GO Annotations indirect mature

microRNAs (24):
- mmu-miR-677-5p
- mmu-miR-466k
- mmu-miR-148a-3p
- mmu-miR-466n-5p
- mmu-miR-195a-5p
- mmu-miR-152-3p
- mmu-miR-669d-5p
- mmu-miR-15a-5p
- mmu-miR-1907
- mmu-miR-466i-5p
- mmu-miR-1894-5p
- mmu-miR-329-3p
- mmu-miR-16-5p
- mmu-miR-466d-5p
- mmu-miR-362-3p
- mmu-miR-122-5p
- mmu-miR-1906
- mmu-miR-466l-5p
- mmu-miR-497a-5p
- mmu-miR-148b-3p
- mmu-miR-322-5p
- mmu-miR-136-5p
- mmu-miR-1960
- mmu-miR-15b-5p
